Organism: Xenopus tropicalis
Source: Gene Ontology annotations
Aspect: biological process
Evidence codes: IBA biological aspect of ancestor; IEA electronic annotation

Genes annotated directly (3):
- dao (D-amino-acid oxidase): involved in, IBA
- prodh (proline dehydrogenase (oxidase) 1): acts upstream of or within, IEA | involved in, IBA
- prodh2 (proline dehydrogenase (oxidase) 2): acts upstream of or within, IEA | involved in, IBA

GO term: L-proline catabolic process
The chemical reactions and pathways resulting in the breakdown of L-proline.
Identifier: GO:0006562
Synonyms: proline breakdown; proline catabolism; proline degradation
Parent terms: is a L-proline metabolic process; is a amino acid catabolic process; is a proteinogenic amino acid catabolic process
